Organism: Mus musculus
Source: Gene Ontology annotations
Aspect: biological process
Evidence codes: IEA electronic annotation; ISO sequence orthology

Genes annotated directly (3):
- Ywhaq (tyrosine 3-monooxygenase/tryptophan 5-monooxygenase activation protein theta): involved in, ISO; IEA
- Slc26a5 (solute carrier family 26, member 5): involved in, ISO; IEA
- Crbn (cereblon): involved in, ISO; IEA

Further genes annotated to more specific terms (95):
Agrn Ahr Akt1 Ank3 Arln Atp1a2 Atp7a Bcl2 Bin1 Cab39 Cabp1 Cacna1f Cacnb3 Calca Calm1 Calm2 Calm3 Camk2d Cav1 Cav3 Cbarp Commd1 Drd3 Dysf Epo
Erln Fbxo11 Fcrl5 Fgf12 Fkbp1b Fmr1 Fxyd2 Gopc Gpr35 Grk6 Gsto1 Hamp Hamp2 Hk1 Iscu Kcnab1 Kcne1 Kcne2 Kcne3 Kcne5 Kcnh2 Kcnq1 Kcnrg Kel Map3k7
Mcub Mmp9 Mrln Mtnr1b Mtor Nedd4 Nedd4l Nos1 Ntsr1 Oprl1 Osr1 Park7 Pcsk9 Pik3c2a Pkd2 Pln Ppp3ca Ppp3cb Ppp3cc Ppp3r1 Ppp3r2 Prkce Pten Ptger3 Rem1
Rgs4 Rgs9 Sestd1 Slc30a1 Sln Snx27 Stk39 Tgfb1 Tgfb2 Tlr9 Tmbim6 Trdn Trpv1 Ubqln1 Ubr3 Ucp2 Vdac1 Wwp2 Ywhae Zfas1

GO term: negative regulation of monoatomic ion transmembrane transport
Any process that stops, prevents, or reduces the frequency, rate or extent of the directed movement of ions from one side of a membrane to the other.
Identifier: GO:0034766
Synonyms: down regulation of transmembrane ion transport; down-regulation of transmembrane ion transport; downregulation of transmembrane ion transport; negative regulation of ion membrane transport; negative regulation of transmembrane ion transport
Parent terms: is a negative regulation of transmembrane transport; is a regulation of monoatomic ion transmembrane transport; is a negative regulation of monoatomic ion transport
Regulates: negatively regulates monoatomic ion transmembrane transport
Child terms with annotated genes: negative regulation of ion transmembrane transporter activity (37); negative regulation of anion transmembrane transport (5); negative regulation of cation transmembrane transport (89)
